Disease: developmental and epileptic encephalopathy 1
Species: Homo sapiens
Database: Rat Genome Database disease ontology annotations
Description: A developmental and epileptic encephalopathy characterized by X-linked recessive inheritance of frequent tonic seizures or spasms beginning in infancy that has material basis in mutation in the ARX gene on chromosome Xp21.
Identifier: DOID:0080468
Synonyms: DEE1; early infantile epileptic encephalopathy 1; EIEE1; infantile epileptic-dyskinetic encephalopathy; ISSX1; X-linked infantile spasms
Parent terms: is a early infantile epileptic encephalopathy; is a X-linked recessive disease; is a developmental and epileptic encephalopathy
Evidence codes: EXP inferred from experiment; IAGP association of genotype and phenotype; ISO sequence orthology

Genes annotated directly (29):
- CDKL5 (cyclin dependent kinase like 5): IAGP from ClinVar PMID:25741868
- NRXN2 (neurexin 2): IAGP from ClinVar
- HNRNPU (heterogeneous nuclear ribonucleoprotein U): IAGP from ClinVar
- LOC109610631: IAGP from ClinVar PMID:17641262
- ARHGEF9 (Cdc42 guanine nucleotide exchange factor 9): IAGP from ClinVar PMID:28492532
- PCDH19 (protocadherin 19): IAGP from ClinVar PMID:28492532
- HCN1 (hyperpolarization activated cyclic nucleotide gated potassium channel 1): EXP from CTD PMID:24747641
- ALG13 (ALG13 UDP-N-acetylglucosaminyltransferase subunit): IAGP from ClinVar PMID:25741868
- GABRB3 (gamma-aminobutyric acid type A receptor subunit beta3): IAGP from ClinVar PMID:25741868
- PACS2 (phosphofurin acidic cluster sorting protein 2): IAGP from ClinVar PMID:25741868
- REPS2 (RALBP1 associated Eps domain containing 2): IAGP from ClinVar PMID:25741868
- SLC25A12 (solute carrier family 25 member 12): IAGP from ClinVar PMID:25741868
- ST3GAL3 (ST3 beta-galactoside alpha-2,3-sialyltransferase 3): IAGP from ClinVar PMID:25741868
- CAD (carbamoyl-phosphate synthetase 2, aspartate transcarbamylase, and dihydroorotase): IAGP from ClinVar; IAGP from ClinVar PMID:25741868; IAGP from ClinVar PMID:28492532; 1 more
- SCN1A (sodium voltage-gated channel alpha subunit 1): IAGP from ClinVar PMID:11940708; IAGP from ClinVar PMID:17347258
- PLCB1 (phospholipase C beta 1): IAGP from ClinVar PMID:25741868
- SCN8A (sodium voltage-gated channel alpha subunit 8): IAGP from ClinVar PMID:25741868
- KCNA2 (potassium voltage-gated channel subfamily A member 2): IAGP from ClinVar; IAGP from ClinVar PMID:15694325
- SYNJ1 (synaptojanin 1): IAGP from ClinVar PMID:25316601; IAGP from ClinVar PMID:28492532
- TBC1D24 (TBC1 domain family member 24): IAGP from ClinVar PMID:16199547; IAGP from ClinVar PMID:16855591; IAGP from ClinVar PMID:17576681; 15 more
- WWOX (WW domain containing oxidoreductase): IAGP from ClinVar; IAGP from ClinVar PMID:11572989; IAGP from ClinVar PMID:16199547; 6 more
- CFAP96 (cilia and flagella associated protein 96): IAGP from ClinVar PMID:25741868
- UFSP2 (UFM1 specific peptidase 2): IAGP from ClinVar PMID:25741868
- ITPA (inosine triphosphatase): IAGP from ClinVar PMID:25741868; IAGP from ClinVar PMID:26224535
- CHD2 (chromodomain helicase DNA binding protein 2): IAGP from ClinVar PMID:28492532
- KCNQ2 (potassium voltage-gated channel subfamily Q member 2): IAGP from ClinVar PMID:25741868
- ARX (aristaless related homeobox): EXP from CTD; IAGP from ClinVar; IAGP from OMIM; 22 more
- SCN1B (sodium voltage-gated channel beta subunit 1): IAGP from ClinVar PMID:28492532
- CACNA1A (calcium voltage-gated channel subunit alpha1 A): IAGP from ClinVar PMID:25741868
